negative regulation of G2/M transition of mitotic cell cycle
Schizosaccharomyces pombe, Gene Ontology annotations

Any signaling pathway that decreases or inhibits the activity of a cell cycle cyclin-dependent protein kinase to modulate the switch from G2 phase to M phase of the mitotic cell cycle.

Identifier: GO:0010972
Synonyms: negative regulation of mitotic entry
Parent terms: is a regulation of G2/M transition of mitotic cell cycle; is a negative regulation of mitotic cell cycle phase transition; is a negative regulation of cell cycle G2/M phase transition
Regulates: negatively regulates G2/M transition of mitotic cell cycle
Child terms with annotated genes: mitotic G2 cell size control checkpoint signaling (6); mitotic G2/M transition checkpoint (23); mitotic cytokinesis checkpoint signaling (5)
Aspect: biological process
Evidence codes: EXP inferred from experiment; IBA biological aspect of ancestor; IDA direct assay; IEA electronic annotation; IGI genetic interaction; IMP mutant phenotype; IPI physical interaction

Genes annotated directly (18):
- srk1 (MAPK-activated protein kinase Srk1): involved in, IMP PMID:15629716; IGI with atf1 PMID:18272791
- tor1 (TORC2 serine/threonine protein kinase Tor1): involved in, IMP (happens during cellular response to nutrient) PMID:21965528; IEA
- wee1 (protein kinase Wee1): involved in, EXP PMID:1372994; IMP PMID:3032459; IBA
- clp1 (Cdc14 family protein phosphatase Clp1): involved in, IMP PMID:11448769
- pom1 (DYRK family cell polarity protein kinase Pom1): involved in, IMP PMID:19474792; IMP PMID:24047646; IMP PMID:24508166
- sty1 (mitogen-activated protein kinase Sty1): involved in, IPI with srk1 (part of cellular response to osmotic stress) PMID:18272791; IMP (happens during cellular response to nutrient) PMID:21965528; IMP PMID:29065217
- nif1 (SEL1/TPR repeat protein, protein kinase inhibitor Nif1): involved in, IMP PMID:9135149; IBA
- mik1 (M phase inhibitor protein kinase Mik1): involved in, IGI with wee1 PMID:1706223; IGI with nrm1 PMID:25533348; IBA
- tor2 (TORC1 serine/threonine protein kinase Tor2): involved in, IMP PMID:26776736; IEA
- cut12 (protein Cut12): involved in, IMP PMID:23333317
- mcs4 (response regulator Mcs4): involved in, IDA PMID:10940030
- chk1 (protein kinase Chk1): involved in, IGI with nrm1 PMID:25533348
- mpr1 (histidine-containing response regulator phosphotransferase Mpr1): involved in, IDA PMID:10940030
- pab1 (serine/threonine protein phosphatase PP2A regulatory subunit B-55 Pab1): involved in, IMP PMID:26776736; IEA
- cmk2 (MAPK-activated protein kinase Cmk2): involved in, IMP PMID:12135745
- ppa2 (serine/threonine protein phosphatase PP2A catalytic subunit Ppa2): involved in, IMP PMID:26776736; IGI with cdc25 PMID:8389306; IGI with wee1 PMID:8389306
- sck2 (serine/threonine protein kinase S6K family Sck2): involved in, IMP PMID:26776736
- cmk1 (calcium/calmodulin-dependent protein kinase Cmk1): involved in, IGI with cdc25 (part of cellular response to calcium ion) PMID:25081204

Further genes annotated to more specific terms (28):
- cds1 (replication checkpoint kinase cds1)
- ase1 (antiparallel microtubule cross-linking factor Ase1)
- mrc1 (claspin)
- rad4 (BRCT domain protein Rad4)
- rfc2 (DNA replication factor C complex subunit Rfc2)
- set9 (histone lysine H4-K20 methyltransferase Set9)
- hta1 (histone H2A alpha)
- mre11 (Mre11 nuclease)
- rad17 (RFC-like checkpoint protein Rad17)
- hus1 (checkpoint clamp complex protein Hus1)
- arf6 (ADP-ribosylation factor-like protein Arf6)
- cdr2 (serine/threonine protein kinase Cdr2)
- hta2 (histone H2A beta)
- rad25 (14-3-3 protein Rad25)
- rad1 (checkpoint clamp complex protein Rad1)
- nbs1 (Mre11 complex BRCT domain subunit Nbs1)
- mdb1 (BRCT domain protein Mdb1)
- dfp1 (Hsk1-Dfp1 kinase complex regulatory subunit Dfp1)
- hsk1 (Dbf4(Dfp1)-dependent protein kinase Hsk1)
- sid2 (serine/threonine protein kinase (NDR family) Sid2)
- cdc25 (protein tyrosine phosphatase Cdc25)
- ctp1 (CtIP family endonuclease)
- crb2 (DNA repair protein)
- mus81 (Holliday junction resolvase subunit Mus81)
- cdr1 (serine/threonine protein kinase (NIM1 family) Cdr1/Nim1)
- rad3 (ATR checkpoint kinase Rad3)
- rad24 (14-3-3 protein Rad24)
- rad9 (checkpoint clamp complex protein Rad9)
